# cutaneous t cell lymphoma

Organism: Homo sapiens
Source: Harmonizome dataset DISEASES Text-mining Gene-Disease Association Evidence Scores
Set type: disease
Association: gene-disease associations from automated text-mining of biomedical literature
Measurement: association by text-mining

A non-Hodgkin's lymphoma that is caused by a mutation of T cells. (Human Disease Ontology, DOID_0060061)

Genes (342):
CD4, CD7, HDAC9, IL2, CD5, TIA1, PLS3, IL2RA, KIR3DL2, NCAM1, NAV3, CD52, CTAGE1, CCL17, HECA, IFNA1, MDFI, IL7, CCL27, STAT3, IL15, FOXP3, CXCL13, OAT, JAK3,
CXCR3, GZMB, GTSF1, ALK, ADA, BCL7A, PNP, IGFL2, TARP, ICAM1, PTPRC, IL31, MBNL1, TNFRSF8, TP53, CCL22, STAT5A, GNG8, PHYH, CXCL10, GPR137B, IL4, STAT2, CCR3, B3GAT1,
CCR7, CCL26, NCR1, FASLG, CD1A, PRF1, EIF3G, CD68, DUSP22, ZNF195, LGTN, LAX1, CD22, SCARB2, KLHL42, HDAC11, STAT4, CD36, TRAC, DEFA3, BCL6, NKIRAS2, RHOF, TRIP13, HDAC1,
CCR5, SCARB1, AHI1, NKG7, SELE, SATB1, IL10, LAMP3, FUT4, TOX, PSMD3, LCK, CD79A, KIR2DL1, CHL1, CD83, ANXA5, STAT5B, PAX5, CCDC68, IRF4, IFNA2, SLFN12, ICAM3, B2M,
BCL2L1, GBP5, CCL21, CXCL9, XRCC6, CCR6, HDAC6, LGALS1, ITGAL, IL16, SKAP1, GAGE12G, CD40LG, MIA2, PARP1, IFI35, THY1, SKP1, CD209, ESYT1, EEF2, GZMA, ITGAE, PAX2, CASP3,
LTV1, NOMO1, PIDD1, CDKN2B, RAD23B, CTAG2, SELL, S100A5, PRG2, TNF, TGFB1, DLEU1, TSGA10, TMPO, TFRC, CCL18, TBL1XR1, HDAC2, IL32, TNFSF10, NUDC, CD19, MKNK2, CD86, CD69,
DNM3, RAB10, STAT1, S100A9, PDLIM7, HLA-B, STK17B, MIR93, CCHCR1, GAGE12F, JUND, HDAC3, CCL20, IL1A, SPO11, CD27, CDKN2A, CXCR5, CD8A, PCNA, ANGPT4, ITGAM, SYCP1, BOK, ITGA4,
BCL2L10, MAGEA9B, MAGEA9, UNC13B, SCPEP1, MICB, GRB2, LUZP4, DNTT, ING2, BCL2L11, CCR8, EIF3H, STK24, CD164, MTAP, HELLS, CD160, PANX2, STAT6, GZMM, MAGEA12, CNOT8, PIP5K1B, BAG4,
TLR9, CDKN2C, BIRC5, ATL2, RGCC, TWIST1, IK, VCAM1, PDCD10, AKT1, DNMT3B, NFKBIZ, MLANA, ING3, ICAM2, H3-7, MTOR, HRAS, STAB1, MIR21, SYCP3, KRT16, RAB2A, BAX, H3-3B,
H3-3A, S100A7, CDO1, HSP90AA1, BCL3, SIRPA, MXD4, CEACAM8, HLA-C, IL17F, IFNE, TSHB, CTLA4, KLRC1, CCL11, FOXG1, AGK, MIR223, MKNK1, BUB3, ALPP, BTRC, DHFR, KLRD1, TLR8,
MAX, PLVAP, SSX4B, SSX4, PLCG1, CADM1, PDPN, CD40, ACP3, RELB, ZNF217, IL17A, ZBTB16, TCHH, S100P, PTPRG, BCL2, HBG2, ALPG, JAK1, ALPL, CD34, IL5, CD163, BAGE2,
NFKBIA, MIRLET7D, CXCL12, GAGE1, SLAMF1, EPHA7, GLIS2, MICA, OSTC, KLRK1, NEDD4L, MAGEC1, KIF11, CCR4, ACOT7, MYBL2, HHEX, HCK, SSX1, RHOB, BIN1, PKN1, CD226, NTS, CCDC27,
FAS, CLEC2A, MYCL, IFNA21, RBP2, PAK1, LYZ, CD207, KPNA2, ENTPD1, CD244, IFNGR2, CDSN, ESPN, IFNA17, ITGB1, FABP5, BCL10, STK26, CD1B, MIR27B, MGAT5, ZFYVE9, BCL11B, CISH,
CFD, CD1C, PLA2G4D, TCL1A, CXCR1, THBS4, SET, OAS1, HRK, KLF10, LY75, FSCN1, G6PD, CD274, KIR2DL2, GPR15, CD58
